Organism: Homo sapiens
Source: CellMarker 2.0
Tissue: Peripheral blood
Condition: normal

Marker genes (4):
- CD3D (CD3 delta subunit of T-cell receptor complex): experiment (PMID 35172892)
- CD3E (CD3 epsilon subunit of T-cell receptor complex): experiment (PMID 35172892)
- CD8A (CD8 subunit alpha): experiment (PMID 35172892)
- FOXP3 (forkhead box P3): experiment (PMID 35172892)

Cell type: Regulatory CD8+ T cell, Peripheral blood
Papers: Integrating single-cell sequencing data with GWAS summary statistics reveals CD16+monocytes and memory CD8+T cells involved in severe COVID-19. Genome medicine 2022 (PMID 35172892)
